Organism: Homo sapiens
Source: Harmonizome dataset Reactome Pathways 2024
Set type: pathway
Association: protein-pathway associations from curated pathways
Measurement: association by literature curation

Genes (16):
HP, APOA1, HBB, LRP1, CD163, IGLL5, HPX, ALB, JCHAIN, HBA1, IGH, HPR, IGL, AMBP, APOL1, LOC102723407

Gene list: Scavenging of heme from plasma
Link: https://reactome.org/PathwayBrowser/#/R-HSA-2168880
